mmu-miR-342-3p
Mus musculus, DIANA-TarBase v9

Targets supported by HITS-CLIP (82):
Abcc1 Acvr1 Aff4 Alas1 Ankrd17 Ap1m2 Apbb2 Arl4c Atf6 AU040320 Bcl10 Bcl11b Birc6 Btaf1 Cab39 Ccdc88a Celf1 Cltc Coro1a Coro1b Ctnnd1 Cyfip1 Dcp2 Dgkq Eif4g1
Eif5 Emp1 Esrra Etv3 Frrs1 Heatr5a Hsp90b1 Huwe1 Ift52 Il6st Itgb2 Itgb5 Itpr1 Itpr3 Kdm4a Lims1 Lrp1 Macf1 Map3k20 Mbtps2 Mdn1 Med13l Mettl3 Mnt Mosmo
Mylip Nek9 Nfat5 Nipbl Nucks1 Odf2l Pgrmc2 Pik3ca Plin2 Rab12 Rab1a Ripk1 Rnf38 Rreb1 Rsl1d1 Sirt2 Slk Smad2 Sntb2 Srsf6 Tasor Tmem273 Tnpo1 Tnrc6a Trim44
Ube4a Vdac2 Vps54 Wasl Xiap Zfp36l2 Zfp62

Targets supported by qCLASH (3):
Eef1b2, Ltb, Gpx5
